Compound: BENZYL NICOTINATE
Species: Homo sapiens
Database: Probes & Drugs

Targets (4):
- FFP: biochemical pActivity 4.46
- KMT2A (lysine methyltransferase 2A): biochemical pActivity 4.05
- LMNA (lamin A/C): biochemical pActivity 6.0
- TDP1 (tyrosyl-DNA phosphodiesterase 1): biochemical pActivity 4.45
